# sensory perception of itch

Organism: Canis lupus familiaris
Source: Gene Ontology annotations
Aspect: biological process
Evidence codes: IEA electronic annotation

A sensory perception which causes the desire or reflex to scratch.

Genes annotated directly (3):
- GNAQ (G protein subunit alpha q): involved in, IEA
- SCN11A (sodium voltage-gated channel alpha subunit 11): involved in, IEA
- CTSS (cathepsin S): involved in, IEA

Identifier: GO:0160025
Synonyms: pruritus
Parent terms: is a sensory perception
